Set: histone h3-k4 trimethylation
Species: Homo sapiens
Database: Harmonizome dataset GO Biological Process Annotations
Description: The modification of histone H3 by addition of three methyl groups to lysine at position 4 of the histone. (Gene Ontology, GO_0080182)
Link: http://amigo.geneontology.org/amigo/term/GO:0080182
Set type: biological process
Association: gene-biological process associations from curated gene annotations
Measurement: association by literature curation

Genes (10):
TET2, KMT2A, OGT, ZNF335, TET3, SKIC8, RTF1, ARID4A, CTR9, KMT2B
